mmu-miR-5107-5p
Mus musculus, DIANA-TarBase v9

Targets supported by qCLASH (3):
Eif4ebp2, Etfb, Ppp1r15b
